Gene set: magoh
Species: Homo sapiens
Database: Harmonizome dataset GeneRIF Biological Term Annotations
Description: mago-nashi homolog, proliferation-associated (Drosophila). Drosophila that have mutations in their mago nashi (grandchildless) gene produce progeny with defects in germplasm assembly and germline development. This gene encodes the mammalian mago nashi homolog. In mammals, mRNA expression is not limited to the germ plasm, but is expressed ubiquitously in adult tissues and can be induced by serum stimulation of quiescent fibroblasts. [provided by RefSeq, Jul 2008] (NCBI Entrez Gene Database, 4116)
Set type: biological term
Association: gene-biological term associations from literature-supported statements describing functions of genes
Measurement: association by literature curation

Genes (6):
CASC3, EIF4A3, MAGOH, MAGOHB, RBM8A, STAT3
